Set: PMC2335306-1471-2105-9-87.nxml--GATA3 And GATA3
Species: Homo sapiens
Database: Enrichr library Rummagene transcription factors
Study: PMC2335306
Set type: gene sets mined from supplementary tables of open-access papers
Resource: https://rummagene.com/

Genes (27):
UQCRH, GFRA1, IFNAR1, BBOX1, HMGCL, IKBKB, IL6ST, ACTN1, MYCL, ACACB, PDXK, ABAT, ESR1, VAV3, TARS1, NDUFA9, ATP7B, EGFR, B3GNT6, DAZAP2, STC2, SSH3, UQCRHL, LYN, CFLAR,
IGF1, MYCLP1
